MBD4-related tumor predisposition syndrome
Homo sapiens, Orphanet rare diseases and associated genes

Identifier: ORPHA:661526
Parent terms: is a Inherited cancer-predisposing syndrome

Associated genes (1):
- MBD4 (methyl-CpG binding domain 4, DNA glycosylase): disease-causing germline mutation(s), PMID:35460607
